# GO0001836 release of cytochrome c from mitochondria

Organism: Mus musculus
Source: miEAA, miRWalk GO mature

microRNAs (24):
- mmu-let-7c-5p
- mmu-miR-122-5p
- mmu-miR-124-3p
- mmu-miR-125b-5p
- mmu-miR-136-5p
- mmu-miR-140-5p
- mmu-miR-149-5p
- mmu-miR-155-5p
- mmu-miR-15a-5p
- mmu-miR-16-5p
- mmu-miR-181b-5p
- mmu-miR-23b-3p
- mmu-miR-24-3p
- mmu-miR-26a-5p
- mmu-miR-27b-3p
- mmu-miR-29b-3p
- mmu-miR-30e-5p
- mmu-miR-324-3p
- mmu-miR-362-5p
- mmu-miR-449a-5p
- mmu-miR-451a
- mmu-miR-503-5p
- mmu-miR-709
- mmu-miR-7b-5p
